Organism: Homo sapiens
Source: Alliance of Genome Resources disease annotations
Evidence codes: IAGP association of genotype and phenotype; IEA electronic annotation

Associated genes (1):
- TNNC1 (troponin C1, slow skeletal and cardiac type): implicated, IAGP | implicated via orthology, IEA based on Tnnc1 (Mmu)

Disease: hypertrophic cardiomyopathy 13
A familial hypertrophic cardiomyopathy that has material basis in heterozygous mutation in the TNNC1 gene on chromosome 3p21.
Identifier: DOID:0110319
Synonyms: cardiomyopathy familial hypertrophic 13; CMH13
Parent terms: is a familial hypertrophic cardiomyopathy
